Set: Lake Victoria marburgvirus - Leiden virion protein 24 (gene: VP24)
Species: Homo sapiens
Database: Enrichr library Virus-Host PPI P-HIPSTer 2020
Set type: human proteins that interact, or are predicted to interact, with a virus or viral protein
Resource: http://phipster.org/

Genes (14):
YWHAB YWHAG SRC YWHAE APP SFN GRB2 YWHAH STAT1 STAT3 BRCA1 ESR1 YWHAZ YWHAQ
